Organism: Mus musculus (genes given as human orthologs)
Source: Harmonizome dataset WikiPathways Pathways 2014
Set type: pathway

Genes (14):
- CEPT1 (choline/ethanolamine phosphotransferase 1)
- CHKA (choline kinase alpha)
- CHKB (choline kinase beta)
- CHPT1 (choline phosphotransferase 1)
- ETNK1 (ethanolamine kinase 1)
- ETNK2 (ethanolamine kinase 2)
- PCYT1A (phosphate cytidylyltransferase 1A, choline)
- PCYT1B (phosphate cytidylyltransferase 1B, choline)
- PCYT2 (phosphate cytidylyltransferase 2, ethanolamine)
- PEMT (phosphatidylethanolamine N-methyltransferase)
- PISD (phosphatidylserine decarboxylase)
- PTDSS1 (phosphatidylserine synthase 1)
- PTDSS2 (phosphatidylserine synthase 2)
- SGPL1 (sphingosine-1-phosphate lyase 1)

Gene list: Kennedy pathway(Mus musculus)
Link: http://www.wikipathways.org/instance/WP1771_r79806
